Organism: Homo sapiens
Source: Harmonizome dataset COSMIC Cell Line Gene CNV Profiles
Set type: cell line
Association: gene-cell line associations by copy number variation of gene across cell lines
Measurement: copy number variation by microarray

Low copy number (2):
- PSG4 (pregnancy specific beta-1-glycoprotein 4)
- LOC284344 (uncharacterized LOC284344)

Gene set: CTB-1
A immortal human cell line cell that has the characteristics: Fas-antigen expressing. Ligation with anti-Fas mAb does not induce apoptosis. (Cell Line Ontology, CLO_0050077)
